Compounds and their targets, Probes & Drugs
Organism: Homo sapiens

WAY-126098: CA12 (biochemical pActivity 5.26)
PD217343: CA12 (biochemical pActivity 5.56); CA9 (biochemical pActivity 6.41)
WAY-353504: CA12 (biochemical pActivity 5.57); CA9 (biochemical pActivity 6.42); CA2 (biochemical pActivity 7.04)
WAY-614885: CA12 (biochemical pActivity 5.59)
WAY-354030: CA12 (biochemical pActivity 5.6)
N-(Cyanomethyl)saccharin: CA12 (biochemical pActivity 6.15); CA9 (biochemical pActivity 6.54)
PD120335: CA12 (biochemical pActivity 6.54); CA1 (biochemical pActivity 5.7); CA9 (biochemical pActivity 6.78)
N-Methyl-N-phenyltoluenesulfonamide: CA12 (biochemical pActivity 6.58); CA9 (biochemical pActivity 7.03)
hCAIX-IN-5: CA12 (biochemical pActivity 6.58); CA9 (biochemical pActivity 7.39)
PD087275: CA12 (biochemical pActivity 6.82); MCL1 (biochemical pActivity 4.35); CA9 (biochemical pActivity 7.12)
PD217711: CA12 (biochemical pActivity 7.12); CA9 (biochemical pActivity 6.48); CA2 (biochemical pActivity 5.66)
N-(Saccharinyl)-acetic acid: CA12 (biochemical pActivity 7.38); CA9 (biochemical pActivity 6.51); CA2 (biochemical pActivity 4.11)
PD217262: CA12 (biochemical pActivity 7.77); CA9 (biochemical pActivity 7.72)
PD084337: CA12 (biochemical pActivity 7.82); CA9 (biochemical pActivity 6.31)
PD230621: CA12 (biochemical pActivity 8.13); CA9 (biochemical pActivity 7.75); FFP (biochemical pActivity 4.4)
N-(4-Methylbenzyl)saccharine: CA12 (biochemical pActivity 8.29); CA9 (biochemical pActivity 6.63)
Oxisoindole: CA12 (biochemical pActivity 8.39); CA9 (biochemical pActivity 6.76)
PD180289: CA12 (biochemical pActivity 8.85); CA14 (biochemical pActivity 8.24); CA7 (biochemical pActivity 8.8)
pNNP: CA13 (biochemical pActivity 5.98); CA1 (inhibitor; biochemical pActivity 6.48); CA2 (inhibitor; biochemical pActivity 7.2)
PD180255: CA14 (biochemical pActivity 7.17); CA7 (biochemical pActivity 8.15); CA12 (biochemical pActivity 8.33)
Nitrate: CA15 (biochemical pActivity 4.16); CA1 (inhibitor); CA2 (inhibitor)
Nitrite: CA15 (biochemical pActivity 4.21)
Fluoride ion: CA15 (biochemical pActivity 4.26); CA4 (biochemical pActivity 4.16)
Sulfate ion: CA15 (biochemical pActivity 5.02); CA1 (inhibitor)
ZERANOL: CA2 (biochemical pActivity 4.0)
PD180031: CA2 (biochemical pActivity 4.03); CA9 (biochemical pActivity 5.17); MMP2 (cellular pActivity 4.03)
PD218370: CA2 (biochemical pActivity 4.03); SLC22A20 (cellular pActivity 5.18); SLC22A6 (cellular pActivity 4.24)
JNJ-26990990: CA2 (biochemical pActivity 4.18); CA1 (biochemical pActivity 4.6); SCN2A (biochemical pActivity 4.32; cellular pActivity 4.32)
RANITIDINE: CA2 (biochemical pActivity 4.36); HRH2 (antagonist; biochemical pActivity 7.1); CA1 (biochemical pActivity 4.26)
PD006522: CA2 (biochemical pActivity 4.38); CA1 (biochemical pActivity 4.31)
Octasulfur: CA2 (biochemical pActivity 4.4); CA1 (biochemical pActivity 6.22)
PD121091: CA2 (biochemical pActivity 4.42)
PD182657: CA2 (biochemical pActivity 4.84); CA1 (biochemical pActivity 6.28)
PD182301: CA2 (biochemical pActivity 4.94); CA1 (biochemical pActivity 5.22); NCE103 (biochemical pActivity 5.07)
MCC950: CA2 (biochemical pActivity 4.96); NLRP3 (inhibitor; biochemical pActivity 8.0; cellular pActivity 7.64)
CARBONOTRITHIOIC ACID: CA2 (biochemical pActivity 5.06); CA1 (biochemical pActivity 5.06); CA4 (biochemical pActivity 5.0)
PD187123: CA2 (biochemical pActivity 5.08)
p-ANISIC ACID: CA2 (biochemical pActivity 5.09); CA1 (biochemical pActivity 5.04); PLA2G1B (inhibitor)
Sparfosic acid: CA2 (biochemical pActivity 5.11); CA4 (biochemical pActivity 7.1)
N-Nosylaniline: CA2 (biochemical pActivity 5.13); CA12 (biochemical pActivity 6.76); CA9 (biochemical pActivity 6.89)
